# PMC5850959 F7a

Organism: Homo sapiens
Source: Enrichr library PFOCR Pathways 2023
Set type: genes read from a pathway figure of a published paper
Resource: https://pfocr.wikipathways.org/

Genes (32):
F2, APC, CCND2, CCNB1-PS, YWHAB, YWHAE, YWHAZ, YWHAH, TGFB1, E2F1, ATM, GSK3B, LAT, HDAC1, SMC1A, BUB3, ATR, SMAD4, HDAC7, C3, HDAC2, ABL1, CCNB1, EP300, E2F4,
HDAC4, PRKDC, MEN1, ARF1, YWHAG, CCNA1, SMAD3

Study: PMC5850959
